Bacillus phage Nf: curated Gene Ontology annotations
Source: UniProt-GOA
Evidence codes: EXP inferred from experiment

host cell nucleus (cellular component, GO:0042025)
- 3 (DNA terminal protein): located in, EXP PMID:23091024

DNA polymerase activity (molecular function, GO:0034061)
- 2 (DNA polymerase): enables, EXP PMID:23110220
